Experiment (factor, PMID, method, cell type, species): BCL6 25482012 CHIPSEQ CMLJURLMK1 HUMAN
Species: Homo sapiens
Database: ChEA3, literature ChIP-seq library
Content: genes bound by the factor in one published ChIP-seq study

Putative targets (1838):
AACSP1, AAGAB, AAK1, AATF, ABCG1, ABCG2, ABCG8, ABHD5, ABRAXAS1, ABTB3, ACAD10, ACAP2, ACBD3, ACBD6, ACER1, ACER3, ACHE, ACP3, ACSS2, ACTB, ACTR1A, ACTR8, ACVR1B, ADAM17, ADAMTS6,
ADAR, ADCK5, ADCY6, ADD2, ADGRB2, ADGRV1, ADH6, ADPGK, ADRA2B, ADRB3, AFG3L2, AGAP4, AGFG1, AGFG2, AGO3, AGPAT3, AHDC1, AHRR, AIF1L, AKT2, ALDH18A1, ALDH3B1, ALDH5A1, ALG1L2, ALOX12B,
ALOX5AP, ALPL, AMBRA1, AMER2, AMPD2, AMZ1, ANGPTL2, ANGPTL3, ANGPTL5, ANGPTL7, ANK2, ANKDD1A, ANKHD1, ANKK1, ANKRD12, ANKRD17, ANKRD31, ANKRD33B, ANKRD36, ANKRD44, ANKRD50, ANKRD55, ANKRD6, ANKS1B, ANXA13,
ANXA2P1, AOAH, AOC1, AP1M2, AP2A1, AP3S1, AP5M1, AP5Z1, APEH, APOD, APTX, AQP1, AQP10, ARAP3, ARB2A, ARFGEF3, ARGFX, ARHGAP27, ARHGAP35, ARHGAP39, ARHGEF37, ARL15, ARL17A, ARL2BP, ARL5B,
ARL8B, ARMC2, ARPC1A, ARRDC3, ARSJ, ASAH2, ASB6, ASGR1, ASGR2, ASPG, ASPRV1, ASRGL1, ASXL3, ATAD2B, ATG16L1, ATG2A, ATIC, ATOH8, ATOX1, ATP1A1, ATP2A2, ATP2C1, ATP5MF, ATP6V0A1, ATP6V1C2,
ATP6V1E1, ATP6V1F, ATP6V1G3, AUH, AVP, AVPR1B, AZI2, AZIN1, AZIN2, B3GLCT, B3GNT7, B4GALNT3, B4GALT2, B4GALT5, BAG3, BAMBI, BAZ1A, BBS4, BCAR3, BCAR4, BCAS2, BCAT2, BCL2L13, BCL6, BCLAF1,
BCOR, BEST4, BHLHE40, BHLHE41, BICDL3P, BLM, BMP1, BMPR1A, BMS1, BNC1, BPHL, BPIFA4P, BRD4, BRIP1, BRPF3, BSN, BST2, BTBD2, BTG1, BTN2A1, BTN2A3P, BTN3A1, BTN3A2, BTRC, C1QTNF2,
C1R, C1S, CA11, CACNA2D3, CACNB1, CAD, CALB1, CALML3, CALML4, CAMK2G, CAND2, CAPG, CAPN1, CAPN11, CAPRIN1, CARD8, CARD9, CARM1, CASD1, CASP10, CAVIN1, CBFA2T2, CBX4, CBX5, CBX8,
CCDC120, CCDC191, CCDC69, CCDC7, CCDC70, CCDC83, CCKAR, CCN5, CCNH, CCNJL, CCNK, CCNP, CCS, CCSER2, CCT7, CD14, CD177, CD1B, CD1D, CD1E, CD24, CD300E, CD300LD, CD320, CD34,
CD59, CD81, CD82, CD93, CDC23, CDC25A, CDC34, CDC42EP4, CDC42SE2, CDC5L, CDCA8, CDCP1, CDH5, CDHR3, CDK11B, CDK5R2, CDK5RAP2, CDKAL1, CDKN2C, CDRT4, CEACAM6, CEACAM8, CECR2, CECR7, CEL,
CELA2B, CELF3, CELF6, CENATAC, CENPU, CENPV, CEP120, CES1P1, CES4A, CES5A, CETP, CHAF1A, CHCHD4, CHCHD5, CHIA, CHRAC1, CHRDL2, CHRNA5, CHRNA7, CHRNB3, CHRNE, CHST15, CHST3, CIB4, CIC,
CIITA, CIMAP1A, CINP, CIT, CITED2, CKAP4, CKM, CLCN3, CLCNKB, CLDN14, CLDN19, CLEC14A, CLEC1A, CLEC3B, CLEC4G, CLIP2, CLK4, CLN6, CLN8, CLOCK, CLPB, CLSTN2, CLTCL1, CLXN, CMTM7,
CMTR1, CNIH4, CNOT12, CNOT3, CNRIP1, COL16A1, COL19A1, COL23A1, COL2A1, COL4A3, COL5A1, COL5A2, COL6A4P1, COL9A2, COMMD9, COPB1, COPS7A, COQ2, COQ7, COX4I2, COX7C, CPNE2, CPNE9, CPT1A, CR1L,
CRAMP1, CREB3L2, CREB5, CREBL2, CREG2, CRHR2, CRPPA, CRYL1, CSF1R, CSF2, CSNK1G3, CTBP2, CTNNB1, CTPS2, CTR9, CTSB, CUL1, CUL5, CUTC, CWF19L1, CX3CR1, CXCL17, CXCR2, CYBB, CYCS,
CYP17A1, CYP1A1, CYP26A1, CYP27C1, CYP2A6, CYP2A7, CYP4A11, CYP4A22, CYP4X1, CYP4Z1, CYSLTR2, DAB2, DACT1, DACT3, DAGLA, DAGLB, DAP, DAPP1, DCAF1, DCAF17, DCAF5, DCD, DCDC1, DCLRE1A, DCST2,
DCTN4, DDIT4L, DDX17, DDX19A, DDX4, DDX41, DDX47, DDX50, DDX56, DEFB118, DEGS1, DENND2A, DENND3, DENND5B, DEPDC7, DGCR2, DHRS7B, DHX30, DIO3, DIPK1A, DLG1, DLGAP1-AS1, DMP1, DMRTC2, DNAAF4,
DNAH12, DNAH14, DNAI3, DNAJB5, DNAJC11, DNAJC14, DNAJC18, DNASE1L3, DND1, DNLZ, DNM1L, DNMT3A, DOK1, DOP1B, DOT1L, DPEP3, DPF3, DPP9, DPRX, DPYS, DR1, DRC8, DSCAM, DSPP, DST,
DTWD2, DUSP10, DUSP11, DUSP13B, DUSP22, DYNC1I2, DYNC2I2, EBF1, ECD, EEF1A1, EFCAB8, EFCC1, EFHD2, EFNA5, EFR3A, EGLN2, EHBP1L1, EHD1, EHD4, EIF1AX, EIF2S3, EIF3B, EIF4EBP3, ELF2, ELL2,
ELOB, EMP1, ENDOG, ENGASE, ENTR1, EPC1, EPHA10, EPHA2, EPHB3, EPPK1, EPS8, ERAP1, ERBB3, ERGIC1, ERI1, ESRG, ETHE1, ETV1, EVA1B, EVI5L, EXOC7, EZR, F12, FABP6, FAF2,
FAM110D, FAM138D, FAM13A-AS1, FAM153CP, FAM156B, FAM157A, FAM167A, FAM174A, FAM181B, FAM50B, FAM53A, FAM81A, FAM86C1P, FAM91A1, FAR2P1, FBF1, FBH1, FBLL1, FBLN2, FBXL14, FBXL15, FBXL22, FBXO10, FBXO22, FBXO3,
FBXO31, FBXO32, FBXO36, FBXO38, FCGR1CP, FER1L6, FEV, FGF1, FGF21, FGF23, FGFBP3, FGFRL1, FHIT, FICD, FIGNL1, FIGNL2, FKBP4, FLRT1, FMO9P, FMOD, FOXE1, FOXF1, FOXI3, FOXN3, FOXN4,
FOXO4, FPR1, FPR2, FRAS1, FREM3, FRG1, FSIP1, FSTL4, FUT2, FXYD6, G0S2, GAA, GALNT6, GANAB, GAPT, GARIN1A, GARNL3, GARS1, GAS1, GATAD1, GATAD2A, GCKR, GCM1, GCNT2, GDF11,
GDF9, GDPD5, GFI1B, GFM1, GFRA3, GGA2, GHDC, GIMAP2, GIMAP6, GJB2, GLTP, GLYATL1, GLYCAM1, GMIP, GNA11, GNA15, GNAI2, GNB3, GNL2, GOLGA6D, GOLGA6L10, GOLGA7B, GOT1, GP6, GP9,
GPATCH11, GPIHBP1, GPLD1, GPNMB, GPR12, GPR155, GPR173, GPR176, GPR20, GPR37L1, GPR62, GPR83, GPR87, GPRIN3, GPX5, GPX6, GRAMD2A, GRB7, GREM1, GRHL1, GRIA4, GRIK5, GRIP2, GRIPAP1, GRPEL2,
GRTP1, GSDMC, GSDME, GSTA2, GSTM2, GTF3C2, GTF3C5, GTF3C6, GTPBP2, GUCA1A, GUCY2C, GUCY2EP, H1-3, H1-4, H1-7, H2AC16, H2AC6, H2AZ2, H2BC21, H2BC5, H2BC8, H3C8, H4C13, H4C3, H4C8,
H6PD, HABP4, HACL1, HADHB, HAND2-AS1, HAPLN4, HAR1B, HAS1, HAUS6, HAX1, HBA2, HBEGF, HCN2, HDAC11, HDAC2, HDAC6, HDHD5-AS1, HEMK1, HERC6, HES2, HES4, HESX1, HIBADH, HIC2, HIP1,
HIPK4, HIVEP1, HIVEP2, HIVEP3, HK3, HLF, HMGCR, HMX2, HMX3, HNRNPLL, HOMER1, HOMEZ, HOXA3, HOXB1, HOXC4, HOXC9, HPCAL1, HPGD, HPS1, HPSE, HRC, HRH2, HRNR, HS3ST6, HSCB,
HSD11B1, HSD17B12, HSD17B14, HSD3B7, HSFX2, HSPA9, HTR3A, HTR3B, HTR7, HTT, HYAL3, HYI, IAH1, ICOSLG, ID1, IFFO1, IFNK, IFT88, IGF1, IGF2BP2, IGFL3, IGFN1, IGSF10, IL12RB1, IL21R,
IL23R, IL34, IL37, IL4, IL5, IMPG2, INGX, INO80E, IP6K1, IP6K2, IQCB1, IQSEC1, IQUB, IRAK1, IRF1, IRF5, IRX5, ISCA2, ISG20, ISOC2, ISX, ITGA11, ITGA5, ITGAL, ITGAX,
ITGB4, ITM2C, ITPK1-AS1, ITPKC, IZUMO1, JPH3, KANK2, KANSL1, KAT6B, KATNA1, KBTBD2, KBTBD7, KCNC4, KCNJ13, KCNJ6, KCNK16, KCNMB1, KCNN3, KCTD5, KCTD6, KDM2A, KDM2B, KDM3B, KDM4A, KDM4C,
KDM6B, KDM7A, KDR, KHDC1L, KIAA0087, KIAA1191, KIAA1549, KIAA1586, KIF11, KIF14, KIF1A, KIFAP3, KIFBP, KIR2DS4, KL, KLF16, KLF2, KLF6, KLHDC10, KLHL38, KLHL7, KLHL8, KLK12, KMT2A, KMT5B,
KMT5C, KPNA6, KPNA7, KRAS, KREMEN2, KRT10, KRT16, KRT17, KRT19, KRT33A, KRT33B, KRT37, KRT72, KRT74, KRTAP1-3, KRTAP2-2, KSR1, LACTB, LAIR1, LAMA5, LAMTOR5, LARS1, LARS2, LCAT, LCE1B,
LCE3A, LCN1, LCN9, LDB1, LEKR1, LENEP, LENG8, LETM1, LFNG, LGALS3BP, LHFPL6, LILRA4, LILRA5, LILRB3, LILRB4, LILRP2, LIMA1, LINC00312, LINC01000, LMNB1, LMO2, LMTK3, LORICRIN, LRP2BP, LRPPRC,
LRRC1, LRRC17, LRRC37B, LRRC4, LRRC41, LRRC46, LRRC4B, LRRC55, LSM5, LTBP4, LTBR, LYZL6, LZTS2, MACC1, MAF, MAFA, MAGIX, MALAT1, MAML1, MANEAL, MANF, MAP10, MAP1S, MAP2K2, MAP3K11,
MAP7D1, MAPRE3, MARK4, MAST1, MAST2, MATCAP2, MATN4, MB, MBLAC2, MBNL1-AS1, MBTPS1, MC5R, MCM9, MDS2, MED16, MED28, MEF2C, MEI1, MEMO1, METTL4, MGAT4A, MGLL, MIB1, MIB2, MIMT1,
MIOS, MIR1178, MIR1204, MIR1205, MIR1206, MIR1207, MIR1208, MIR1225, MIR1227, MIR124-3, MIR1257, MIR1281, MIR1289-2, MIR129-2, MIR1322, MIR135B, MIR147A, MIR181C, MIR182, MIR197, MIR199B, MIR2277, MIR30B, MIR339, MIR512-2,
MIR548F5, MIR548G, MIR557, MIR589, MIR600, MIR612, MIR630, MIR648, MIR762, MIR802, MIR9-2HG, MITF, MIXL1, MKRN2, MLXIP, MLYCD, MMP24, MND1, MOB1B, MOB4, MON2, MORC4, MORF4, MOSPD1, MPHOSPH10,
MPPE1, MPST, MROH1, MRPL33, MRPS25, MRPS30, MRPS9, MS4A13, MS4A8, MTARC1, MTCL1, MTF1, MTIF2, MTMR14, MTMR2, MTREX, MTSS1, MUC1, MUC12, MUC17, MUC20, MUC4, MUCL1, MUTYH, MXI1,
MYBL1, MYBL2, MYBPC3, MYC, MYD88, MYH14, MYH16, MYL12A, MYL2, MYL9, MYLK4, MYO16, MYO1G, MYO7A, MYOC, MYORG, MYSM1, NAA15, NAA30, NAA40, NACC2, NAGK, NANP, NAP1L4, NAP1L5,
NASP, NAT8, NBPF15, NCF1B, NCOA7, NDC1, NDRG1, NDRG3, NDUFB6, NDUFS5, NECAB2, NEDD9, NEFH, NEK10, NET1, NEURL1B, NEUROD2, NFE2L1, NFE2L2, NFE2L3, NFIC, NFIX, NFKB2, NFKBIA, NFX1,
NHEJ1, NICN1, NINJ2, NIPBL, NKAIN1, NKAIN2, NKD2, NKX2-5, NMNAT2, NMNAT3, NOL4, NOL9, NOP16, NOTCH1, NOTCH2NLA, NOVA2, NPEPPS, NPNT, NPY5R, NQO2, NR2E3, NR4A1, NRBF2, NRDC, NRXN2,
NSA2, NT5C2, NTN5, NTNG2, NTSR2, NUCB1, NUDT16L1, NUDT9P1, NUFIP1, NUMBL, NUP133, NUP210L, NUP42, NUP50, NUP54, NUTM2G, NXN, ODAD1, OIT3, OLFM1, ONECUT3, OPN1LW, OR10J1, OR11G2, OR2AT4,
OR2B2, OR2B6, OR2V2, OR4D9, OR5AN1, OR5B17, OR6C75, OR8S1, ORAI1, ORAI3, ORMDL3, OSGEP, OSGIN1, OTOS, OTUB1, OTUD5, OTUD7B, P2RX7, P2RY14, P2RY6, P3H4, P4HTM, PACSIN1, PAK1, PAK2,
PANK4, PAQR7, PAQR9, PARP1, PARP10, PATE4, PAX9, PBK, PCBD1, PCBD2, PCBP1, PCDH1, PCDHGC5, PCM1, PCMT1, PCNX3, PCSK1N, PDE12, PDE7B, PDE9A, PDGFRA, PDS5A, PDXDC1, PDXP, PDZD8,
PEBP1, PELP1, PET117, PEX3, PEX7, PFKFB3, PFKFB4, PGD, PGM2, PHF21A, PHF7, PHLDB1, PHLDB3, PHYHD1, PIAS4, PIF1, PIGB, PIGQ, PIK3CD, PIK3CG, PIK3R3, PIM1, PIM2, PIP5K1C, PIP5K1P1,
PITX3, PIWIL2, PKHD1L1, PKIB, PKM, PKNOX1, PLAAT2, PLAC1, PLAC8, PLAGL2, PLD5, PLEKHA1, PLEKHA4, PLEKHA7, PLEKHG6, PLEKHH2, PLEKHM2, PLLP, PLRG1, PLS1, PLSCR3, PLXDC1, PLXNA3, PLXNB1, PLXND1,
PM20D2, POC1A, PODN, POFUT1, POLA2, POLD3, POLK, POLN, POLR1F, POLR2A, POLR3C, POM121L2, POMGNT1, POTEM, POU2F2, PPARD, PPIA, PPIAL4D, PPIAL4E, PPIAL4G, PPIH, PPIL1, PPIP5K2, PPL, PPP1R15B,
PPP1R16A, PPP1R26, PPP1R3E, PPP2CA, PPP2R5B, PPP2R5D, PPP2R5E, PPP3CB, PPP3R1, PPRC1, PPT1, PRAF2, PRCD, PRDM1, PRDM12, PRDM13, PRDM6, PRELID2, PRG2, PRKAA1, PRKACG, PRKCD, PROC, PROKR1, PRORP,
PRPF18, PRR7, PRSS16, PRSS48, PSG11, PSG6, PSKH1, PSMA3, PSME4, PTAFR, PTDSS1, PTGIS, PTH2, PTMS, PTPN11, PTPRH, PUM1, PUM2, PVALB, PVRIG, PWWP2A, PXT1, PYGM, QRICH1, QSOX2,
R3HCC1, RAB11FIP3, RAB11FIP5, RAB17, RAB24, RAB33B, RAB37, RAB3C, RAB40C, RABEP2, RAD21, RAD50, RAD54L, RAET1E, RAET1K, RAF1, RALBP1, RALGAPB, RALGPS1, RALGPS2, RAMP1, RAP1GAP, RAPGEF6, RASD1, RASGRP1,
RASL11A, RASSF1, RASSF3, RB1, RBAK, RBFOX2, RBM17, RBM22, RBM3, RBM45, RBP1, RBP2, RBPJL, RBSN, RCOR1, RDH10, RDM1, RETREG1, RETREG2, RFC1, RFPL4A, RFX1, RFX8, RFXANK, RGN,
RGPD5, RGR, RGS14, RGS7, RHO, RHOA, RHOB, RHOH, RHOT1, RHOXF2, RILP, RIMBP2, RIMBP3B, RIMS2, RIMS3, RMDN2, RMND1, RNASE10, RNASE11, RNASE9, RNASEH1, RNASEH2B, RNASET2, RNF103, RNF128,
RNF182, RNF212, RNF216, RNF220, RNF24, RNF4, ROPN1, RPL10A, RPL15, RPL19P12, RPL29P2, RPL37A, RPL38, RPP14, RPPH1, RPS10P7, RPS16, RPS19BP1, RPS26, RPS28, RPTN, RRAGB, RREB1, RRM1, RRP12,
RRP1B, RSPH1, RSPO3, RSPRY1, RTP4, RUFY1, RUMY1, RUVBL2, RWDD4, RYBP, S100A11, S100A2, S100A6, S100G, S100PBP, S1PR5, SACK1F, SACK1H, SACM1L, SAFB, SAP130, SAP30BP, SARNP, SARS1, SASH3,
SASS6, SAXO1, SCAF8, SCAMP1, SCARB2, SCARNA10, SCARNA22, SCFD1, SCGB1A1, SCGB1D4, SCGB2A2, SCML4, SCN8A, SCOC, SCPEP1, SCRN1, SCX, SDHAF2, SEC14L5, SEC22B, SEC22C, SEC61G, SECISBP2L, SELE, SEMA3B,
SEMA3G, SEMA4F, SEMA5B, SENP2, SERAC1, SERPINA10, SERPINA3, SERPINB6, SERPINB9, SERPINE3, SERTAD1, SERTAD3, SETMAR, SFPQ, SFSWAP, SFTPB, SFXN1, SFXN5, SGK1, SH2B1, SH2D6, SH3BGRL2, SH3BP5, SH3PXD2B, SH3RF1,
SH3TC1, SHB, SHBG, SHC2, SHE, SHISA2, SIGLEC6, SIPA1, SIX1, SKAP2, SLC10A4, SLC11A1, SLC15A2, SLC16A10, SLC17A5, SLC1A4, SLC1A5, SLC20A1, SLC22A20P, SLC22A7, SLC24A5, SLC25A1, SLC25A28, SLC25A37, SLC25A38,
SLC25A45, SLC25A5, SLC29A2, SLC2A14, SLC2A3, SLC35B2, SLC35B4, SLC35G5, SLC37A1, SLC38A1, SLC39A5, SLC43A3, SLC44A3, SLC45A4, SLC4A5, SLC6A13, SLC6A17, SLC6A20, SLC6A7, SLC75A1, SLC7A8, SLC9B1, SLF1, SLF2, SLFNL1,
SLPI, SMAD6, SMAP2, SMARCC1, SMC2, SMC3, SMCR5, SMOC1, SMPX, SMU1, SNAPC3, SNAPC5, SNAR-A8, SNAR-F, SNED1, SNHG8, SNIP1, SNORA23, SNORA30, SNORA33, SNORA59A, SNORA66, SNORA74A, SNORA80B, SNORD119,
SNORD124, SNRNP35, SNX18, SNX21, SNX25, SORBS2, SORCS2, SOS1, SOX14, SP100, SPACA4, SPACA6, SPATA3, SPATS1, SPATS2, SPCS2, SPI1, SPIB, SPPL2C, SPPL3, SPRY4, SPTBN1, SPTBN2, SQLE, SRCAP,
SRF, SRFBP1, SRGAP1, SRGAP3, SRL, SRP14, SRRM1, SRRM3, SRRM4, SRSF1, SSPN, SSTR1, SSU72, SSX3, SSX4, ST13P4, ST3GAL1, ST3GAL3, ST7L, ST8SIA6, STAC2, STAM2, STAP2, STARD7, STAU1,
STEAP2, STH, STK11, STK17A, STK32B, STK38, STRADB, STX11, STX1B, STYXL1, SUB1, SUCNR1, SUMF1, SUN1, SVOP, SYNCRIP, SYNE2, SYNGR2, SYNGR3, SYNJ2, SYNPO2, SYNRG, SYS1-DBNDD2, SYT14P1, SYT2,
SZT2, TAB1, TACSTD2, TADA2A, TAF11, TAF13, TAF7L, TAF8, TAFA3, TAMALIN, TANGO6, TARS1, TAS2R46, TATDN2, TBC1D22B, TBC1D31, TBL1X, TBPL1, TBX2, TCAP, TCERG1, TCF15, TCF23, TCF7L1, TCL6,
TCOF1, TCTN3, TECPR2, TEF, TENT4A, TENT5B, TESK2, TET1, TEX13B, TEX264, TEX9, TFRC, TGFA, TGFBR1, THAP12, THAP3, THEM4, THOC1, THOP1, THRAP3, TIAL1, TIFAB, TK2, TKFC, TKT,
TLK2, TLR9, TLX1, TM9SF4, TMA7, TMC5, TMC7, TMCO2, TMCO5A, TMED7-TICAM2, TMEM100, TMEM150B, TMEM151B, TMEM187, TMEM202, TMEM213, TMEM217, TMEM218, TMEM41A, TMEM54, TMEM61, TMEM65, TMPPE, TMPRSS13, TMPRSS5,
TMPRSS9, TNFAIP2, TNFRSF10C, TNFRSF1B, TNFRSF21, TNFRSF8, TNFRSF9, TNIK, TNK1, TNPO3, TNRC18, TNS1, TNS3, TOMM7, TOP1MT, TPCN2, TPM1, TRAF3, TRAF3IP3, TRAFD1, TRANK1, TRAPPC3, TRAPPC9, TREX1, TRH,
TRIB1, TRIB3, TRIM13, TRIM23, TRIM47, TRIM50, TRIM62, TRIM8, TRIM9, TRMT11, TRPV4, TRUB1, TSEN2, TSLIG3B, TSNARE1, TSPAN18, TTC1, TTC12, TTC21A, TTC36, TTC39A, TTF1, TTYH2, TUBB2A, TUBB8,
TUBG2, TUSC2, TUT1, TXLNB, TXNDC15, TXNDC5, TYK2, TYMS, TYW1, UBA7, UBAP1, UBE2D2, UBE2F, UBE2H, UBE2I, UBE2K, UBE2Q1, UBE3C, UBN1, UBP1, UBR4, UBR7, UCMA, UGGT2, UGT2B4,
UHRF1, ULBP1, UNC119, UNC13C, UNC5A, UNC93B1, UNKL, UQCR11, UQCRH, UQCRHL, USO1, USP30, USP33, USP36, USP37, USP49, USP54, VAMP4, VAPA, VASN, VAV1, VCAN, VCF2, VEGFA, VGLL4,
VOPP1, VPS45, VTA1, VWA3A, VWF, WAPL, WAS, WASHC5, WDR11, WDR36, WDR41, WDR48, WDR6, WDR75, WDR91, WFDC9, WIPF2, WNK1, WNT10A, WSCD2, WTAP, XIST, XPO4, XPO6, XPO7,
XPOT, XRCC1, XRCC5, XRRA1, XTBD1, YES1, YJEFN3, YPEL5, YTHDF2, YWHAZ, ZBTB24, ZBTB34, ZBTB35, ZBTB43, ZBTB7B, ZBTB8A, ZC3H12A, ZC3H12D, ZC3H4, ZC3H6, ZC3HAV1L, ZCCHC12, ZCCHC3, ZCCHC9, ZCWPW1,
ZFAND2B, ZFAND3, ZFR, ZFYVE28, ZFYVE9, ZHX1, ZHX2, ZKSCAN4, ZKSCAN8P1, ZMYM2, ZMYND12, ZNF141, ZNF160, ZNF184, ZNF212, ZNF227, ZNF274, ZNF277, ZNF280D, ZNF284, ZNF318, ZNF322, ZNF331, ZNF33A, ZNF341,
ZNF347, ZNF37A, ZNF385A, ZNF407, ZNF449, ZNF454, ZNF501, ZNF527, ZNF57, ZNF572, ZNF595, ZNF609, ZNF629, ZNF641, ZNF654, ZNF660, ZNF665, ZNF684, ZNF688, ZNF704, ZNF707, ZNF709, ZNF716, ZNF765, ZNF768,
ZNF799, ZNF813, ZNF845, ZNF875, ZNF93, ZNHIT3, ZNRF3, ZP1, ZSCAN10, ZSCAN23, ZSCAN32, ZSCAN9, ZSWIM4
